Organism: Homo sapiens
Source: Enrichr library Rare Diseases AutoRIF ARCHS4 Predictions
Set type: genes associated with a disease
Resource: https://amp.pharm.mssm.edu/geneshot/

Genes (200):
ABCD1, ABL1, ACADVL, ACTN1, ACTN4, ADAM9, ADGRA2, AKT1, ANKRD52, ANO6, ANXA11, APH1A, APLP2, ARFGAP1, ARHGEF10L, ARHGEF11, ARHGEF17, ATRN, BCAR1, BMP1, C1R, C1S, C4A, CALR, CAPN1,
CAPN2, CAPNS1, CD151, CD81, CDC42BPB, CDC42EP1, CENPB, CERS2, CFB, CHMP4B, CHPF, CHPF2, CLCN7, CLPTM1, CNOT12, COL16A1, COL18A1, COL4A2, CTNNA1, CTNND1, CYFIP1, DNM2, ECE1, EFEMP2, EHD2,
EMILIN1, ENG, EPAS1, EPHX1, EPS8L2, ERF, ERGIC1, EVC, FAM20C, FKBP10, FLII, FLNA, FLNB, FURIN, GAA, GAK, GALNT2, GANAB, GAS6, GNA11, GNS, GPR107, GRINA, GRN, H6PD,
HDLBP, HEG1, IL13RA1, INF2, INPPL1, ISY1-RAB43, ITGB1, ITGB5, KIF1C, KIFC3, KIRREL1, LAMB1, LAMB2, LAMC1, LAMP1, LASP1, LMNA, LRP1, LRP10, LRP5, LTBP3, MAFK, MAN1B1, MAP3K6, MAPKAPK2,
MGAT1, MGAT4B, MINK1, MMP14, MOGS, MRC2, MVP, MXRA8, MYH9, MYO1C, MYO1D, MYOF, NAGLU, NBL1, NCOR2, NDST1, NECTIN2, NFE2L1, NIBAN2, NID1, NOMO1, NOMO2, NUCB1, OGFR, OSMR,
P4HB, PDGFRB, PIEZO1, PLCB3, PLEKHM2, PLOD1, PLXNB2, PLXND1, PNPLA6, POFUT2, PPARD, PRKCSH, PTK7, PVR, PXDC1, RAB11FIP5, RAB5C, RRAS, RRBP1, RUSF1, SBNO2, SCAF1, SDF4, SEC61A1, SELENON,
SELENOP, SEPTIN9, SERINC2, SERPINH1, SH3PXD2A, SHC1, SLC12A4, SLC16A3, SLC38A10, SLC39A13, SLC39A14, SLC39A7, SLC4A2, SNX33, SORBS3, SPSB1, SQSTM1, SRC, STEAP3, SUPT6H, SURF4, SZRD1, TAOK2, TBC1D2B, TBC1D9B,
TFE3, TGFBR2, TGOLN2, TIMP2, TJP2, TLN1, TM9SF4, TMBIM1, TMEM127, TMEM214, TMEM259, TMEM63B, TNFRSF1A, TNS3, TPCN1, TPM4, TRIP10, TSPAN4, TTYH3, UPF1, VAV2, WDR1, ZC3H7B, ZDHHC5, ZSWIM8

Gene list: Alport syndrome
